# regulation of hydrolase activity (GO:0051336)

Organism: Caenorhabditis elegans
Source: WormEnrichr library GO Biological Process 2018
Set type: genes annotated to a Gene Ontology biological process

Genes (11):
- chin-1 (Chimerin 2)
- eat-16 (RGS domain-containing protein;Regulator of G-protein signaling 7)
- pac-1 (GTPase-activating protein pac-1;PH domain-containing protein;Rho-GAP domain-containing protein)
- plx-1 (Sema domain-containing protein)
- plx-2 (Plexin-2)
- rbg-1 (Rab3 GTPase-activating protein catalytic subunit)
- rbg-2 (Rab3 GTPase-activating protein regulatory subunit)
- sbt-1 (Neuroendocrine protein 7B2)
- swan-1 (WD_REPEATS_REGION domain-containing protein)
- tag-325 (Rho-GAP domain-containing protein;WW domain-containing protein tag-325)
- wrn-1 (ATP-dependent helicase wrn-1)
